Organism: Homo sapiens
Source: miEAA, miRTarBase mature

microRNAs (55):
- hsa-miR-30c-2-3p
- hsa-miR-3913-5p
- hsa-miR-1827
- hsa-miR-6785-5p
- hsa-miR-4433a-3p
- hsa-miR-335-5p
- hsa-miR-940
- hsa-miR-3689a-3p
- hsa-miR-6780a-5p
- hsa-miR-4739
- hsa-miR-4722-5p
- hsa-miR-6799-5p
- hsa-miR-6511a-5p
- hsa-miR-6513-5p
- hsa-miR-4478
- hsa-miR-1910-3p
- hsa-miR-3929
- hsa-miR-887-5p
- hsa-miR-7160-5p
- hsa-miR-6893-5p
- hsa-miR-665
- hsa-miR-4649-3p
- hsa-miR-30c-1-3p
- hsa-miR-3672
- hsa-miR-3689b-3p
- hsa-miR-1273h-5p
- hsa-miR-6884-5p
- hsa-miR-6735-3p
- hsa-miR-4756-5p
- hsa-miR-3162-5p
- hsa-miR-4514
- hsa-miR-4768-3p
- hsa-miR-450a-1-3p
- hsa-miR-4728-5p
- hsa-miR-6864-3p
- hsa-miR-6760-5p
- hsa-miR-30b-3p
- hsa-miR-6888-5p
- hsa-miR-4692
- hsa-miR-149-3p
- hsa-miR-6808-5p
- hsa-miR-4786-5p
- hsa-miR-6788-5p
- hsa-miR-6883-5p
- hsa-miR-769-5p
- hsa-miR-485-5p
- hsa-miR-3689c
- hsa-miR-7106-5p
- hsa-miR-6779-5p
- hsa-miR-3122
- hsa-miR-6089
- hsa-miR-1321
- hsa-miR-606
- hsa-miR-1288-5p
- hsa-miR-5186

microRNA set: AGXT2
